Organism: Gallus gallus
Source: miEAA, miRBase Seed family mature

microRNAs (1):
gga-miR-6587-5p

microRNA set: CUCCAGC
